# RIGR(WBbt:0003930)

Organism: Caenorhabditis elegans
Source: WormEnrichr library Anatomic Associations WormBase 2018
Set type: genes associated with an anatomical structure

Genes (20):
- glr-1 (Glutamate receptor 1)
- egl-43 (Zinc finger protein egl-43)
- tba-9 (Tubulin alpha chain)
- twk-3 (Potassium channel domain-containing protein)
- npr-1 (Neuropeptide receptor npr-1)
- top-1 (DNA topoisomerase 1)
- rab-6.1 (Ras-related protein rab-6.1)
- flp-18 (SVPGVLRF-amide 3)
- che-7 (Innexin)
- flp-1 (SQPNFLRF-amide)
- wrk-1 (Ig-like domain-containing protein)
- nhr-83 (pseudo)
- lin-12 (lin-12/Notch intracellular domain)
- pag-3 (Zinc finger protein GFI1 homolog pag-3)
- syg-1 (Ig-like domain-containing protein;Synaptogenesis protein syg-1)
- lim-6 (LIM/homeobox protein lim-6)
- eat-4 (Major facilitator superfamily (MFS) profile domain-containing protein;putative vesicular glutamate transporter eat-4)
- sra-11 (Serpentine receptor class alpha-11)
- acc-2 (Acetylcholine-gated chloride channel subunit acc-2)
- glr-2 (Glutamate receptor 2)
